# dilated cardiomyopathy 1HH

Organism: Xenopus laevis
Source: Alliance of Genome Resources disease annotations
Evidence codes: IEA electronic annotation

A dilated cardiomyopathy that has material basis in mutation in the BAG3 gene on chromosome 10q26.11.

Associated genes (2):
- bag3.L (BAG cochaperone 3 L homeolog): implicated via orthology, IEA based on BAG3 (Hsa)
- bag3.S (BAG cochaperone 3 S homeolog): implicated via orthology, IEA based on BAG3 (Hsa)

Identifier: DOID:0110448
Synonyms: CMD1HH
Parent terms: is a autosomal dominant disease; is a dilated cardiomyopathy
